Organism: Homo sapiens
Source: Harmonizome dataset CTD Gene-Chemical Interactions
Set type: chemical
Association: gene-chemical associations by manual literature curation
Measurement: association by literature curation

Genes (31):
- PRKCG (protein kinase C gamma)
- TP53 (tumor protein p53)
- BAD (BCL2 associated agonist of cell death)
- AIFM1 (apoptosis inducing factor mitochondria associated 1)
- MTF1 (metal regulatory transcription factor 1)
- VASP (vasodilator stimulated phosphoprotein)
- PARP1 (poly(ADP-ribose) polymerase 1)
- PRKCA (protein kinase C alpha)
- SOD2 (superoxide dismutase 2)
- HMOX1 (heme oxygenase 1)
- VEGFA (vascular endothelial growth factor A)
- RAF1 (Raf-1 proto-oncogene, serine/threonine kinase)
- TRPC6 (transient receptor potential cation channel subfamily C member 6)
- FGF2 (fibroblast growth factor 2)
- EDN1 (endothelin 1)
- GPX1 (glutathione peroxidase 1)
- IFNG (interferon gamma)
- BCL2 (BCL2 apoptosis regulator)
- CASP1 (caspase 1)
- OPRM1 (opioid receptor mu 1)
- MAPK3 (mitogen-activated protein kinase 3)
- PRKG1 (protein kinase cGMP-dependent 1)
- MAPK1 (mitogen-activated protein kinase 1)
- CALCA (calcitonin related polypeptide alpha)
- CASP3 (caspase 3)
- RGS17 (regulator of G protein signaling 17)
- CREB1 (cAMP responsive element binding protein 1)
- AKT1 (AKT serine/threonine kinase 1)
- NOS2 (nitric oxide synthase 2)
- BAX (BCL2 associated X, apoptosis regulator)
- SOD1 (superoxide dismutase 1)

Gene set: S-Nitroso-N-Acetylpenicillamine
Link: http://ctdbase.org/detail.go?type=chem&acc=D026423
